negative regulation of translation (GO:0017148)
Danio rerio, FishEnrichr library GO Biological Process 2018

Set type: genes annotated to a Gene Ontology biological process

Genes (34):
- cnot1 (CCR4-NOT transcription complex, subunit 1)
- cnot10 (CCR4-NOT transcription complex, subunit 10)
- cnot2 (CCR4-NOT transcription complex, subunit 2)
- cnot3a (CCR4-NOT transcription complex, subunit 3a)
- cnot3b (CCR4-NOT transcription complex, subunit 3b)
- cnot7 (CCR4-NOT transcription complex, subunit 7)
- cnot8 (CCR4-NOT transcription complex, subunit 8)
- cnot9 (CCR4-NOT transcription complex subunit 9)
- cpeb1a (cytoplasmic polyadenylation element binding protein 1a)
- cpeb1b (cytoplasmic polyadenylation element binding protein 1b)
- cpeb2 (cytoplasmic polyadenylation element binding protein 2)
- cpeb3 (cytoplasmic polyadenylation element binding protein 3)
- cpeb4a (cytoplasmic polyadenylation element binding protein 4a)
- dicer1 (dicer 1, ribonuclease III)
- disp2 (dispatched RND transporter family member 2)
- eif4ebp1 (eukaryotic translation initiation factor 4E binding protein 1)
- eif4ebp2 (eukaryotic translation initiation factor 4E binding protein 2)
- eif4ebp3 (eukaryotic translation initiation factor 4E binding protein 3)
- eif4ebp3l (eukaryotic translation initiation factor 4E binding protein 3, like)
- fmr1 (fragile X messenger ribonucleoprotein 1)
- fxr1 (FMR1 autosomal homolog 1)
- fxr2 (FMR1 autosomal homolog 2)
- gra (granulito)
- mettl14 (methyltransferase 14, N6-adenosine-methyltransferase non-catalytic subunit)
- mettl16 (methyltransferase 16, N6-methyladenosine)
- mettl3 (methyltransferase like 3)
- mrpl13 (mitochondrial ribosomal protein L13)
- rbm24a (RNA binding motif protein 24a)
- rpl13a (ribosomal protein L13a)
- samd4a (sterile alpha motif domain containing 4A)
- si:zfos-1192g2
- ybx1 (Y box binding protein 1)
- ythdf2 (YTH N6-methyladenosine RNA binding protein F2)
- zar1 (zygote arrest 1)
